Organism: Mus musculus
Source: Gene Ontology annotations
Aspect: molecular function
Evidence codes: IEA electronic annotation; ISO sequence orthology; ISS sequence or structural similarity; TAS traceable author statement

Genes annotated directly (4):
- Pygb: enables, IEA; ISO
- Tymp: enables, TAS PMID:10229200; IEA
- Pygl: enables, IEA; ISS; ISO
- Pygm: enables, IEA; ISS; ISO

GO term: 1,4-alpha-oligoglucan phosphorylase activity
Catalysis of the reaction: 1,4-alpha-D-glucosyl(n) + phosphate = 1,4-alpha-D-glucosyl(n-1) + alpha-D-glucose 1-phosphate.
Identifier: GO:0004645
Parent terms: is a hexosyltransferase activity
Child terms with annotated genes: glycogen phosphorylase activity (3)
